Organism: Homo sapiens
Source: Enrichr library Rare Diseases GeneRIF Gene Lists
Set type: genes associated with a disease
Resource: https://www.ncbi.nlm.nih.gov/gene/about-generif

Genes (29):
CASP9, RBM38, CASP3, TNFRSF1B, EPOR, CASP10, FLT1, CDKN2B, CD93, ITGB1, TNF, HLA-DRB1, AGTR1, HBA1, CHEK1, IL1A, STAT5A, ATR, PRDM1, HIF1A, IL1B, IFNG, EPO, STAT3, IL6,
COL4A1, PIAS3, IL10, TGFB1

Set: Human parvovirus B19 infection
